Organism: Danio rerio
Source: Gene Ontology annotations
Aspect: molecular function
Evidence codes: IBA biological aspect of ancestor; IEA electronic annotation

Genes annotated directly (1):
- tk2: enables, IEA; IBA

GO term: thymidine kinase activity
Catalysis of the reaction: ATP + thymidine = ADP + thymidine 5'-phosphate.
Identifier: GO:0004797
Parent terms: is a deoxynucleoside kinase activity
